INSM2 (INSM transcriptional repressor 2)
Homo sapiens, ChEA3 tissue library, urinary

Content: genes co-expressed with the factor in samples of this tissue

Co-expressed genes (300):
MRPS11P1, SIGLEC5, MRPL40P1, RP11-643A5.1, BNIP3P27, RP11-363E6.1, RPL9P33, AL121578.5, SNX31, MSMB, ZNF706, CAND1, KB-1562D12.2, BRI3BPP1, RAP1B, LEMD3, RP11-420K14.6, ELL2P3, SLC24A2, ZNF43, RP11-759A9.2, SPAG1, ZFC3H1, ZNF257, NUP107,
IQCJ, RP11-49K24.9, RNF19A, ZNF676, BBS4, RPL7P39, VN1R84P, OSBPL9P4, RP11-708J19.3, ZNF728, RP11-259G18.3, BNIP3P30, TBC1D30, OSBPL9P5, BNIP3P17, AC074290.1, ZNF100, CCNT2, GUCA2A, RGS21, BNIP3P25, BNIP3P36, VN1R85P, AC006539.3, OR2W1,
GRIP1, BNIP3P24, RAB21, SEZ6L, SNTG1, OR2P1P, TXLNGY, RP11-756D7.1, CNR1, ANKRD46, RP5-884M20.4, ZNF708, MYT1, ERICH6B, DDI2, OR2AE1, RP11-100E13.3, RP5-1049G16.4, BNIP3P11, YWHAZ, OR2N1P, UNC13C, SPG7, NTAN1P3, BNIP3P29,
MAP1LC3BP1, SETP21, CTC-412M14.5, NSD3, RP11-441M10.1, CTD-2561J22.2, ZNF682, TOP2B, RWDD4P1, RP11-390M11.1, RPS3AP15, ZNF254, BNIP3P8, ZNF107, PRELID3BP11, ATP5PDP4, ZNF253, ZNF98, RP4-620E11.4, BRAF, RP3-405J10.5, HSPE1P11, H2AP, NUFIP2, ZNF738,
SYTL4, SLC25A24P1, FAR1, VPS13B, ZNF799, BNIP3P10, CPSF6, ETV6, RP11-533K9.3, ZNF626, RP11-30L15.4, FAM234B, NBPF4, AC007229.3, TMEM97, AP000350.6, RP11-89K10.2, ZNF492, IKZF2, RP11-673D15.7, ZNF66, TBL1XR1, BNIP3P40, TBC1D15, ZNF93,
RP11-517B11.6, TAS2R64P, BRCA2, BSN, EEF1DP3, ZNF431, AC068287.1, MTCYBP23, ZNF443, RSKR, CCT2, MYO3A, PSD3, HIC2, SUPT16HP1, BNIP3P39, AP004290.1, VN1R83P, RP3-461F17.2, FAR2, RP11-349G13.3, BORCS5, RP11-90P5.1, PSD2, OR7A19P,
PYGO1, STYK1, OR2J4P, FRS2, MID1, ZNF506, ANKS1A, TAS2R30, XKR6, ART2P, RP11-323K10.1, AP004289.2, RP3-393B19.1, RNF169, NCOA2, KDM5A, MNX1, RALGAPA2, GRHL2, CYP4F23P, ZSCAN5DP, SULT2A1, KB-1562D12.3, ZNF440, RP11-144O23.22,
ALG10B, PRSS54, OR2AD1P, PRKDC, RP11-578F21.10, HELB, RPL9P32, MBTD1, OR2J2, NGLY1, MRPS33P4, TNNI2, VPS13C, ZNF680, PABPC1, MSI2, RAB11A, ARFGEF1, ATF7IP2, METTL8P1, SNRPCP10, AP004289.1, RP11-925D8.3, PTCHD1, LNPK,
YAF2, RP1-102G20.2, TUBB8P8, ELK2AP, ETF1P1, RP11-454K7.2, RCC2P7, DYRK2, RBM12B, CYP4F8, AC103564.6, KIF26A, GALK2, PLA2G2F, CRACR2A, AC003002.4, ABHD17AP5, NOC2LP2, DUX4L21, RP11-12D5.5, BLTP2, ZNF430, RPSAP2, RP11-254A17.1, RPSAP4,
SOCS7, RP11-108F13.2, MAPK8IP2, FRY, FMR1, RPSAP46, RPS3AP52, ERI2, COPS2, RP11-2C24.9, RPS2P48, RP11-621H8.2, SLC38A1, GPR22, SMIM45, RP11-325E5.4, UPF3AP1, CTC-559E9.6, ZNF493, EEF1GP5, GAPDHP2, FSCN1P1, TUBB8P4, RP11-863N1.4, RASSF3,
RAB39A, RPS26P28, RP11-335F8.2, VN1R88P, ELMO2P1, H2AC3P, RP3-425P12.4, AEBP2, ATF7IP, LLPH, SAXO6, MYCLP2, YAP1P1, SELENOI, RP11-778D9.4, POU5F1P2, RP11-206P5.2, PHB1P3, RP11-545M17.3, GINS3, ZBED4, RP11-22B10.3, FKBP4P7, RP11-705C15.2, VCPIP1,
FKRP, BAK1P2, LHFPL4, FNDC8, RP11-32D4.1, YTHDF2P1, RP11-8L18.3, ZNF646P1, CTD-3233P19.7, ANKRD26P4, RP11-627K11.1, CD2AP, XRCC6P5, RP3-347M6.2, RP1-152L7.8, RP11-316J7.4, RP1-232L24.4, RPL3P11, BAG4, CTD-2571E19.3, AP002414.1, ZNF543, ABCD1P3, BCLAF1P2, RP11-60C6.3
